GO term: ketohexokinase activity
Species: Gallus gallus
Database: Gene Ontology annotations
Description: Catalysis of the reaction: ATP + D-fructose = ADP + D-fructose 1-phosphate.
Identifier: GO:0004454
Parent terms: is a phosphotransferase activity, alcohol group as acceptor; is a carbohydrate kinase activity
Aspect: molecular function
Evidence codes: IEA electronic annotation

Genes annotated directly (1):
- KHK (ketohexokinase): enables, IEA
